Endothelial cell, Brain
Mus musculus, CellMarker 2.0

Cell Ontology: CL:0000115
Papers: Cerebral arterioles preparation and PECAM-1 expression in C57BL/6J and ApoE-/- mice. Frontiers in bioscience (Landmark edition) 2011 (PMID 21622182) | PECAM-1-targeted micron-sized particles of iron oxide as MRI contrast agent for detection of vascular remodeling after cerebral ischemia. Contrast media & molecular imaging 2013 (PMID 23740809) | Regional and stage-specific effects of prospectively purified vascular cells on the adult V-SVZ neural stem cell lineage. The Journal of neuroscience : the official journal of the Society for 2015 (PMID 25788671) | Single-cell transcriptome analyses reveal signals to activate dormant neural stem cells. Cell 2015 (PMID 26000486) | Detecting Activated Cell Populations Using Single-Cell RNA-Seq. Neuron 2017 (PMID 29024657) | Single-cell profiling of the developing mouse brain and spinal cord with split-pool barcoding. Science (New York, N.Y.) 2018 (PMID 29545511) | Single-cell transcriptomic analysis of mouse neocortical development. Nature communications 2019 (PMID 30635555) | Scalable analysis of cell-type composition from single-cell transcriptomics using deep recurrent learning. Nature methods 2019 (PMID 30886411)
Tissue: Brain
Condition: normal

Marker genes (114):
- Abcb1a (ATP-binding cassette, sub-family B member 1A): single-cell sequencing (PMID 29024657, 29545511)
- Abcc9 (ATP-binding cassette, sub-family C member 9): experiment (PMID 32634398)
- Abcg2 (ATP binding cassette subfamily G member 2 (Junior blood group)): single-cell sequencing (PMID 29024657)
- Acvrl1 (activin A receptor, type II-like 1): single-cell sequencing (PMID 29024657)
- Adgrf5 (adhesion G protein-coupled receptor F5): reported as Gpr116; single-cell sequencing (PMID 29024657, 29545511)
- Adgrl4 (adhesion G protein-coupled receptor L4): reported as Eltd1; single-cell sequencing (PMID 29024657, 29545511)
- Apcdd1 (adenomatosis polyposis coli down-regulated 1): single-cell sequencing (PMID 29545511)
- Bcl6b (B cell CLL/lymphoma 6, member B): experiment (PMID 34459315)
- Ca4 (carbonic anhydrase 4): experiment (PMID 32758425); single-cell sequencing (PMID 29024657)
- Cavin2 (caveolae associated 2): reported as Sdpr; single-cell sequencing (PMID 29024657)
- Ccdc141 (coiled-coil domain containing 141): single-cell sequencing (PMID 29545511)
- Cd300lg (CD300 molecule like family member G): experiment (PMID 33890853)
- Cd34 (CD34 antigen): single-cell sequencing (PMID 26000486)
- Cd93 (CD93 antigen): single-cell sequencing (PMID 29545511)
- Cdh5 (cadherin 5): experiment (PMID 32791884)
- Cgnl1 (cingulin-like 1): single-cell sequencing (PMID 29545511)
- Cldn5 (claudin 5): experiment (PMID 32295886)
- Clic5 (chloride intracellular channel 5): single-cell sequencing (PMID 29024657)
- Ctla2a (cytotoxic T lymphocyte-associated protein 2 alpha): single-cell sequencing (PMID 29024657)
- Cxcl12 (C-X-C motif chemokine ligand 12): single-cell sequencing (PMID 29024657)
- Cyyr1 (cysteine and tyrosine-rich protein 1): single-cell sequencing (PMID 29545511)
- Dleu7 (deleted in lymphocytic leukemia, 7): experiment (PMID 32295886)
- Egfl7 (EGF-like domain 7): experiment (PMID 32295886)
- Emcn (endomucin): experiment (PMID 32791884)
- Eng (endoglin): experiment (PMID 32758425); single-cell sequencing (PMID 26000486, 29545511)
- Epas1 (endothelial PAS domain protein 1): single-cell sequencing (PMID 29545511)
- Erg (ETS transcription factor): single-cell sequencing (PMID 29545511)
- Esam (endothelial cell-specific adhesion molecule): single-cell sequencing (PMID 29024657)
- Ets1 (Ets proto-oncogene 1, transcription factor): experiment (PMID 34459315); single-cell sequencing (PMID 29545511)
- Fli1 (Fli1 proto-oncogene, ETS transcription factor): single-cell sequencing (PMID 29545511)
- Flt1 (FMS-like tyrosine kinase 1): experiment (PMID 32221280, 34719691)
- Fn1 (fibronectin 1): single-cell sequencing (PMID 26000486, 29024657, 29545511)
- Foxf2 (forkhead box F2): experiment (PMID 34459315)
- Foxp1 (forkhead box P1): experiment (PMID 34459315)
- Foxq1 (forkhead box Q1): single-cell sequencing (PMID 29024657)
- Fzd6 (frizzled class receptor 6): single-cell sequencing (PMID 29545511)
- Gkn3 (gastrokine 3): experiment (PMID 32059779)
- Hey1 (hairy/enhancer-of-split related with YRPW motif 1): experiment (PMID 32059779)
- Hmcn1 (hemicentin 1): single-cell sequencing (PMID 29545511)
- Hspb1 (heat shock protein family B (small) member 1): single-cell sequencing (PMID 29024657)
- Hspg2 (perlecan (heparan sulfate proteoglycan 2)): single-cell sequencing (PMID 29545511)
- Ifitm3 (interferon induced transmembrane protein 3): single-cell sequencing (PMID 29024657)
- Igfbp7 (insulin-like growth factor binding protein 7): experiment (PMID 34719691)
- Itga1 (integrin alpha 1): single-cell sequencing (PMID 29545511)
- Itga4 (integrin alpha 4): single-cell sequencing (PMID 29545511)
- Itm2a (integral membrane protein 2A): experiment (PMID 32221280)
- Jcad (junctional cadherin 5 associated): reported as 9430020K01Rik; single-cell sequencing (PMID 29024657)
- Kank3 (KN motif and ankyrin repeat domains 3): single-cell sequencing (PMID 29024657)
- Kdr (kinase insert domain protein receptor): experiment (PMID 32791884)
- Kitl (kit ligand): single-cell sequencing (PMID 29024657)
- Klf2 (Kruppel-like transcription factor 2 (lung)): single-cell sequencing (PMID 29024657)
- Krt19 (keratin 19): experiment (PMID 32295886)
- Lama4 (laminin, alpha 4): single-cell sequencing (PMID 29545511)
- Lef1 (lymphoid enhancer binding factor 1): experiment (PMID 34459315)
- Lmntd1 (lamin tail domain containing 1): reported as Ifltd1; single-cell sequencing (PMID 29545511)
- Lsr (lipolysis stimulated lipoprotein receptor): single-cell sequencing (PMID 29024657)
- Ly6a (lymphocyte antigen 6 family member A): single-cell sequencing (PMID 29024657)
- Ly6c1 (lymphocyte antigen 6 family member C1): experiment (PMID 34719691)
- Ly6c2 (lymphocyte antigen 6 family memberC2): single-cell sequencing (PMID 29024657)
- Ly75 (lymphocyte antigen 75): single-cell sequencing (PMID 29545511)
- Lypd2 (Ly6/Plaur domain containing 2): experiment (PMID 32295886)
- Mecom (MDS1 and EVI1 complex locus): single-cell sequencing (PMID 29545511)
- Mfsd2a (MFSD2 lysolipid transporter A, lysophospholipid): single-cell sequencing (PMID 29545511)
- Moxd1 (monooxygenase, DBH-like 1): experiment (PMID 32295886)
- Nherf2 (NHERF family PDZ scaffold protein 2): single-cell sequencing (PMID 29024657)
- Nos3 (nitric oxide synthase 3, endothelial cell): single-cell sequencing (PMID 29545511)
- Nostrin (nitric oxide synthase trafficker): single-cell sequencing (PMID 29024657)
- Ntng1 (netrin G1): experiment (PMID 32295886)
- Ocln (occludin): experiment (PMID 32929989)
- Palmd (palmdelphin): single-cell sequencing (PMID 29024657)
- Paqr5 (progestin and adipoQ receptor family member V): single-cell sequencing (PMID 29024657)
- Pcp4l1 (Purkinje cell protein 4-like 1): single-cell sequencing (PMID 29024657)
- Pecam1 (platelet/endothelial cell adhesion molecule 1): experiment (PMID 32295886)
- Pecaml: experiment (PMID 32929989)
- Pglyrp1 (peptidoglycan recognition protein 1): experiment (PMID 32059779); single-cell sequencing (PMID 29024657)
- Pltp (phospholipid transfer protein): experiment (PMID 33854507); single-cell sequencing (PMID 29024657)
- Podxl (podocalyxin-like): single-cell sequencing (PMID 29024657)
- Ptprb (protein tyrosine phosphatase receptor type B): single-cell sequencing (PMID 29024657, 29545511)
- Ramp2 (receptor (calcitonin) activity modifying protein 2): single-cell sequencing (PMID 29024657)
- Rasgrp3 (RAS, guanyl releasing protein 3): single-cell sequencing (PMID 29545511)
- Rassf9 (Ras association (RalGDS/AF-6) domain family (N-terminal) member 9): single-cell sequencing (PMID 29545511)
- Rbpms (RNA binding protein gene with multiple splicing): single-cell sequencing (PMID 29545511)
- Rgs5 (regulator of G-protein signaling 5): experiment (PMID 29545511); single-cell sequencing (PMID 29545511)
- Rhoj (ras homolog family member J): single-cell sequencing (PMID 29545511)
- Sema3c (sema domain, immunoglobulin domain (Ig), short basic domain, secreted, (semaphorin) 3C): single-cell sequencing (PMID 29024657)
- Sgms1 (sphingomyelin synthase 1): single-cell sequencing (PMID 29024657)
- Slc16a1 (solute carrier family 16 (monocarboxylic acid transporters), member 1): single-cell sequencing (PMID 29545511)
- Slc22a8 (solute carrier family 22 (organic anion transporter), member 8): single-cell sequencing (PMID 29545511)
- Slc2a1 (solute carrier family 2 (facilitated glucose transporter), member 1): experiment (PMID 33321072)
- Slc40a1 (solute carrier family 40 (iron-regulated transporter), member 1): single-cell sequencing (PMID 29545511)
- Slc7a1 (solute carrier family 7 (cationic amino acid transporter, y+ system), member 1): single-cell sequencing (PMID 29545511)
- Slc7a5 (solute carrier family 7 (cationic amino acid transporter, y+ system), member 5): single-cell sequencing (PMID 29545511)
- Slco1a4 (solute carrier organic anion transporter family, member 1a4): single-cell sequencing (PMID 29024657, 29545511)
- Slco1c1 (solute carrier organic anion transporter family, member 1c1): experiment (PMID 33057193); single-cell sequencing (PMID 29545511)
- Slco2b1 (solute carrier organic anion transporter family, member 2b1): single-cell sequencing (PMID 29545511)
- Slcolcl: experiment (PMID 32929989)
- Smc3 (structural maintenance of chromosomes 3): reported as Cspg6; experiment (PMID 32634398)
- Sox17 (SRY (sex determining region Y)-box 17): single-cell sequencing (PMID 29024657)
- Sox7 (SRY (sex determining region Y)-box 7): experiment (PMID 34459315)
- Sparc (secreted acidic cysteine rich glycoprotein): single-cell sequencing (PMID 29545511)
- Srgn (serglycin): single-cell sequencing (PMID 29024657)
- St3gal6 (ST3 beta-galactoside alpha-2,3-sialyltransferase 6): single-cell sequencing (PMID 29545511)
- Tagln (transgelin): experiment (PMID 32634398)
- Tek (TEK receptor tyrosine kinase): single-cell sequencing (PMID 26000486, 29024657, 29545511)
- Tie1 (tyrosine kinase with immunoglobulin-like and EGF-like domains 1): experiment (PMID 34465358)
- Tm4sf1 (transmembrane 4 superfamily member 1): single-cell sequencing (PMID 29024657)
- Vcan (versican): experiment (PMID 34598318)
- VE-cadherin: experiment (PMID 32183562)
- Vtn (vitronectin): experiment (PMID 32758425)
- Vwf (Von Willebrand factor): experiment (PMID 34719691)
- Wfdc1 (WAP four-disulfide core domain 1): single-cell sequencing (PMID 29024657)
- Wwtr1 (WW domain containing transcription regulator 1): single-cell sequencing (PMID 29545511)
- Zfp366 (zinc finger protein 366): single-cell sequencing (PMID 29545511)
- Zic3 (zinc finger protein of the cerebellum 3): experiment (PMID 34459315)
